microRNA set: proteolysis involved in protein catabolic process (GO:0051603)
Species: Mus musculus
Database: miEAA, GO Annotations indirect mature

microRNAs (82):
mmu-miR-466i-5p, mmu-miR-574-5p, mmu-miR-129-5p, mmu-miR-26a-5p, mmu-miR-669n, mmu-let-7e-5p, mmu-miR-363-5p, mmu-miR-706, mmu-miR-466n-5p, mmu-miR-1b-5p, mmu-let-7g-5p, mmu-miR-759, mmu-let-7f-5p, mmu-miR-1896, mmu-miR-3082-5p, mmu-miR-539-5p, mmu-miR-3471, mmu-miR-10a-5p, mmu-miR-17-5p, mmu-miR-290a-5p, mmu-let-7b-5p, mmu-miR-466d-5p, mmu-miR-709, mmu-miR-466h-5p, mmu-miR-467g,
mmu-miR-5119, mmu-miR-3065-5p, mmu-miR-434-3p, mmu-miR-381-3p, mmu-miR-876-5p, mmu-miR-665-3p, mmu-miR-129-2-3p, mmu-miR-30e-5p, mmu-miR-301b-3p, mmu-miR-297c-5p, mmu-miR-466e-5p, mmu-miR-139-5p, mmu-let-7a-5p, mmu-miR-466k, mmu-miR-466c-3p, mmu-miR-669m-5p, mmu-let-7c-5p, mmu-miR-181a-5p, mmu-miR-466j, mmu-miR-362-5p, mmu-miR-5135, mmu-miR-758-3p, mmu-miR-335-3p, mmu-miR-466m-5p, mmu-miR-511-3p,
mmu-miR-1198-5p, mmu-let-7i-5p, mmu-miR-3095-5p, mmu-miR-292a-5p, mmu-miR-466a-3p, mmu-miR-297a-5p, mmu-miR-466p-3p, mmu-miR-362-3p, mmu-miR-339-5p, mmu-miR-297b-5p, mmu-miR-1187, mmu-miR-466a-5p, mmu-miR-98-5p, mmu-miR-10b-5p, mmu-miR-466i-3p, mmu-miR-129-1-3p, mmu-let-7d-5p, mmu-miR-466b-3p, mmu-miR-30a-5p, mmu-miR-297b-3p, mmu-miR-466d-3p, mmu-miR-30c-5p, mmu-miR-539-3p, mmu-miR-466o-3p, mmu-miR-466e-3p,
mmu-miR-1961, mmu-miR-466p-5p, mmu-miR-329-3p, mmu-miR-298-5p, mmu-miR-466l-5p, mmu-miR-181b-5p, mmu-miR-466m-3p
